GO term: glial cell-derived neurotrophic factor receptor binding
Species: Danio rerio
Database: Gene Ontology annotations
Description: A growth factor that binds selectively and non-covalently to glial cell-derived neurotrophic factor receptors.
Identifier: GO:0030116
Parent terms: is a growth factor receptor binding
Aspect: molecular function
Evidence codes: IEA electronic annotation

Genes annotated directly: enables, IEA (5):
artna, artnb, gdnfa, gdnfb, nrtn
